# HP_CORTICAL_THICKENING_OF_LONG_BONE_DIAPHYSES

Organism: Homo sapiens
Source: MSigDB 2026.2.Hs, Human Phenotype Ontology

Cortical thickening of long bone diaphyses. Abnormal thickening of the cortex of the diaphyseal region of long bones. [https://orcid.org/0000-0002-0736-9199]

Members (7):
COL1A1, FAM111A, MAN2B1, PTBP1, TBCE, TBXAS1, TGFB1

Exact source: HP:0005791
